Gene list: dorsal closure embryo
Species: Drosophila melanogaster
Database: FlyEnrichr library Anatomy GeneRIF
Set type: genes linked to the term through PubMed papers that mention both

Genes (14):
- Fer1HCH (Ferritin 1 heavy chain homologue)
- scaf (scarface)
- Egfr (Epidermal growth factor receptor)
- step (steppke)
- prg (piragua)
- crb (crumbs)
- bsk (basket)
- dpp (decapentaplegic)
- Fer2LCH (Ferritin 2 light chain homologue)
- Mbs (Myosin binding subunit)
- shi (shibire)
- alpha-Cat (alpha Catenin)
- shg (shotgun)
- shot (short stop)
